Organism: Candida albicans SC5314
Source: Gene Ontology annotations
Aspect: molecular function
Evidence codes: IBA biological aspect of ancestor

Genes annotated directly (1):
- CGR1 (Cgr1p): enables, IBA

GO term: gluconolactonase activity
Catalysis of the reaction: D-glucono-1,5-lactone + H2O = D-gluconate.
Identifier: GO:0004341
Parent terms: is a carboxylic ester hydrolase activity
